Organism: Saccharomyces cerevisiae
Source: TFLink, small-scale evidence (part 3 of 4)

Targets, continued:
- MTD1: array technology/partial DNA sequence identification by hybridization,experimental interaction detection [Yeastract]; PMID 21931558, 18627600, 24170807
- SUP35: array technology/partial DNA sequence identification by hybridization,experimental interaction detection [Yeastract]; PMID 21931558, 20385592, 18627600, 24170807
- NIF3: array technology/partial DNA sequence identification by hybridization,experimental interaction detection [Yeastract]; PMID 21931558, 18627600, 24170807
- UFD4: array technology/partial DNA sequence identification by hybridization,chromatin immunoprecipitation array,experimental interaction detection [Yeastract]; PMID 15343339, 18627600, 24170807, 21931558, 15575969
- GRS1: array technology/partial DNA sequence identification by hybridization,experimental interaction detection [Yeastract]; PMID 21931558, 18627600, 24170807
- INO80: array technology/partial DNA sequence identification by hybridization,quantitative reverse transcription pcr [Yeastract]; PMID 20376190, 18627600, 24170807
- KOG1: array technology/partial DNA sequence identification by hybridization,experimental interaction detection [Yeastract]; PMID 21931558, 18627600, 24170807
- SCW10: array technology/partial DNA sequence identification by hybridization,experimental interaction detection [Yeastract]; PMID 21931558, 18627600, 24170807
- SVL3: array technology/partial DNA sequence identification by hybridization,experimental interaction detection [Yeastract]; PMID 21931558, 20385592, 18627600, 24170807
- RPL16B (60S ribosomal protein uL13 RPL16B): array technology/partial DNA sequence identification by hybridization,experimental interaction detection [Yeastract]; PMID 21931558, 18627600, 24170807
- UTP20: array technology/partial DNA sequence identification by hybridization,experimental interaction detection [Yeastract]; PMID 21931558, 18627600, 24170807
- KIN2: array technology/partial DNA sequence identification by hybridization,experimental interaction detection [Yeastract]; PMID 21931558, 18627600, 24170807
- PMT4: array technology/partial DNA sequence identification by hybridization,experimental interaction detection [Yeastract]; PMID 21931558, 18627600, 24170807
- YMR196W: array technology/partial DNA sequence identification by hybridization,experimental interaction detection [Yeastract]; PMID 21931558, 15575969, 18627600, 24170807
- RIX1: array technology/partial DNA sequence identification by hybridization,experimental interaction detection [Yeastract]; PMID 21931558, 18627600, 24170807
- FPR1: array technology/partial DNA sequence identification by hybridization,experimental interaction detection [Yeastract]; PMID 21931558, 18627600, 24170807
- ILV3: experimental interaction detection [Yeastract]; PMID 21931558, 24170807
- ARO3: array technology/partial DNA sequence identification by hybridization,experimental interaction detection [Yeastract]; PMID 21931558, 18627600, 24170807
- MSH2: array technology/partial DNA sequence identification by hybridization,experimental interaction detection [Yeastract]; PMID 21931558, 18627600, 24170807
- NEW1: array technology/partial DNA sequence identification by hybridization,experimental interaction detection [Yeastract]; PMID 21931558, 18627600, 24170807
- SEC21 (coatomer subunit gamma): array technology/partial DNA sequence identification by hybridization,experimental interaction detection [Yeastract]; PMID 21931558, 18627600, 24170807
- MSN5: array technology/partial DNA sequence identification by hybridization,experimental interaction detection [Yeastract]; PMID 21931558, 18627600, 24170807
- SPT16: array technology/partial DNA sequence identification by hybridization,experimental interaction detection [Yeastract]; PMID 21931558, 18627600, 24170807
- AFG3: array technology/partial DNA sequence identification by hybridization,experimental interaction detection [Yeastract]; PMID 21931558, 18627600, 24170807
- YSP3: array technology/partial DNA sequence identification by hybridization,experimental interaction detection [Yeastract]; PMID 21931558, 18627600, 24170807
- STR3: array technology/partial DNA sequence identification by hybridization,experimental interaction detection [Yeastract]; PMID 21931558, 18627600, 24170807
- SEC7: array technology/partial DNA sequence identification by hybridization,experimental interaction detection [Yeastract]; PMID 21931558, 18627600, 24170807
- WHI3: array technology/partial DNA sequence identification by hybridization,experimental interaction detection [Yeastract]; PMID 21931558, 18627600, 24170807
- CDC53: array technology/partial DNA sequence identification by hybridization,experimental interaction detection [Yeastract]; PMID 21931558, 18627600, 24170807
- TLG2: array technology/partial DNA sequence identification by hybridization,experimental interaction detection [Yeastract]; PMID 21931558, 18627600, 24170807
- RPN5: array technology/partial DNA sequence identification by hybridization,chromatin immunoprecipitation array,dna adenine methyltransferase identification,experimental interaction detection [Yeastract]; PMID 20385592, 18627600, 16709784, 21954596, 24170807, 21931558
- SGD1: array technology/partial DNA sequence identification by hybridization,experimental interaction detection [Yeastract]; PMID 21931558, 18627600, 24170807
- ITC1: array technology/partial DNA sequence identification by hybridization,experimental interaction detection [Yeastract]; PMID 21931558, 18627600, 24170807
- FMO1: array technology/partial DNA sequence identification by hybridization,experimental interaction detection [Yeastract]; PMID 21931558, 18627600, 24170807
- DHH1: array technology/partial DNA sequence identification by hybridization,experimental interaction detection [Yeastract]; PMID 21931558, 18627600, 24170807
- MLP1: array technology/partial DNA sequence identification by hybridization,experimental interaction detection [Yeastract]; PMID 21931558, 18627600, 24170807
- SNC2: array technology/partial DNA sequence identification by hybridization,experimental interaction detection [Yeastract]; PMID 21931558, 18627600, 24170807
- YCK2: array technology/partial DNA sequence identification by hybridization,experimental interaction detection [Yeastract]; PMID 21931558, 18627600, 24170807
- YBT1: array technology/partial DNA sequence identification by hybridization,experimental interaction detection [Yeastract]; PMID 21931558, 18627600, 24170807
- YPT52: array technology/partial DNA sequence identification by hybridization,experimental interaction detection [Yeastract]; PMID 21931558, 18627600, 24170807
- PHO84: array technology/partial DNA sequence identification by hybridization,experimental interaction detection [Yeastract]; PMID 21931558, 20385592, 18627600, 24170807
- RPL8B: array technology/partial DNA sequence identification by hybridization,experimental interaction detection [Yeastract]; PMID 21931558, 18627600, 24170807
- PDR1: array technology/partial DNA sequence identification by hybridization,chromatin immunoprecipitation array,reverse transcription pcr [Yeastract]; PMID 15343339, 20385592, 18627600, 24170807
- CDC39: array technology/partial DNA sequence identification by hybridization,chromatin immunoprecipitation array,experimental interaction detection [Yeastract]; PMID 21931558, 15343339, 18627600, 24170807
- PRE6: array technology/partial DNA sequence identification by hybridization,chromatin immunoprecipitation array,quantitative reverse transcription pcr,western blot [Yeastract]; PMID 29087456, 15343339, 20385592, 18627600, 24170807, 11248031
- AIP5: array technology/partial DNA sequence identification by hybridization,experimental interaction detection [Yeastract]; PMID 21931558, 18627600, 24170807
- ILS1: array technology/partial DNA sequence identification by hybridization,experimental interaction detection [Yeastract]; PMID 21931558, 18627600, 24170807
- YAP1: array technology/partial DNA sequence identification by hybridization,chromatin immunoprecipitation array,reverse transcription pcr [Yeastract]; PMID 18627600, 15343339, 18086556, 24170807
- JLP1: array technology/partial DNA sequence identification by hybridization,experimental interaction detection [Yeastract]; PMID 21931558, 15575969, 18627600, 24170807
- SBA1: array technology/partial DNA sequence identification by hybridization,experimental interaction detection [Yeastract]; PMID 21931558, 20385592, 18627600, 24170807
- KDX1: array technology/partial DNA sequence identification by hybridization,chromatin immunoprecipitation array,experimental interaction detection [Yeastract]; PMID 21931558, 15343339, 18627600, 24170807
- PBP4: array technology/partial DNA sequence identification by hybridization,experimental interaction detection [Yeastract]; PMID 21931558, 18627600, 24170807
- CFT2: array technology/partial DNA sequence identification by hybridization,experimental interaction detection [Yeastract]; PMID 21931558, 18627600, 24170807
- TAF12: array technology/partial DNA sequence identification by hybridization,experimental interaction detection [Yeastract]; PMID 21931558, 18627600, 24170807
- NUP133 (Nup133p): array technology/partial DNA sequence identification by hybridization,experimental interaction detection [Yeastract]; PMID 21931558, 18627600, 24170807
- CHC1: array technology/partial DNA sequence identification by hybridization,experimental interaction detection [Yeastract]; PMID 21931558, 18627600, 24170807
- EXO70: experimental interaction detection [Yeastract]; PMID 21931558, 24170807
- SVF1: array technology/partial DNA sequence identification by hybridization,experimental interaction detection [Yeastract]; PMID 21931558, 18627600, 24170807
- CCT7: array technology/partial DNA sequence identification by hybridization,experimental interaction detection [Yeastract]; PMID 21931558, 18627600, 24170807
- AGC1: array technology/partial DNA sequence identification by hybridization,experimental interaction detection [Yeastract]; PMID 21931558, 18627600, 24170807
- SKI2: array technology/partial DNA sequence identification by hybridization,experimental interaction detection [Yeastract]; PMID 21931558, 18627600, 24170807
- CIS3: array technology/partial DNA sequence identification by hybridization,experimental interaction detection [Yeastract]; PMID 21931558, 20385592, 18627600, 24170807
- STE23: array technology/partial DNA sequence identification by hybridization,experimental interaction detection [Yeastract]; PMID 21931558, 18627600, 24170807
- RPT5: array technology/partial DNA sequence identification by hybridization,electrophoretic mobility shift assay,western blot [Yeastract]; PMID 24170807, 18627600, 27462806, 10350051
- THO2: experimental interaction detection [Yeastract]; PMID 21931558, 24170807
- CDC33: array technology/partial DNA sequence identification by hybridization,experimental interaction detection [Yeastract]; PMID 21931558, 18627600, 24170807
- ACO1: array technology/partial DNA sequence identification by hybridization,experimental interaction detection [Yeastract]; PMID 21931558, 20385592, 18627600, 24170807
- NOP58: array technology/partial DNA sequence identification by hybridization,experimental interaction detection [Yeastract]; PMID 21931558, 15575969, 18627600, 24170807
- PGM1: array technology/partial DNA sequence identification by hybridization,experimental interaction detection [Yeastract]; PMID 21931558, 18627600, 24170807
- SPB1: array technology/partial DNA sequence identification by hybridization,experimental interaction detection [Yeastract]; PMID 21931558, 18627600, 24170807
- DBP9: array technology/partial DNA sequence identification by hybridization,experimental interaction detection [Yeastract]; PMID 21931558, 18627600, 24170807
- CCW14: array technology/partial DNA sequence identification by hybridization,experimental interaction detection [Yeastract]; PMID 21931558, 18627600, 24170807
- CKI1: array technology/partial DNA sequence identification by hybridization,experimental interaction detection [Yeastract]; PMID 21931558, 18627600, 24170807
- TAL1: array technology/partial DNA sequence identification by hybridization,experimental interaction detection [Yeastract]; PMID 21931558, 18627600, 24170807
- HHO1: array technology/partial DNA sequence identification by hybridization,experimental interaction detection [Yeastract]; PMID 21931558, 18627600, 24170807
- NUP2: array technology/partial DNA sequence identification by hybridization,experimental interaction detection [Yeastract]; PMID 21931558, 18627600, 24170807
- CWH43: array technology/partial DNA sequence identification by hybridization,experimental interaction detection [Yeastract]; PMID 21931558, 18627600, 24170807
- RPT2: array technology/partial DNA sequence identification by hybridization,electrophoretic mobility shift assay,northern blot,quantitative reverse transcription pcr [Yeastract]; PMID 29087456, 18627600, 23697803, 10350051, 24170807
- ACS2: array technology/partial DNA sequence identification by hybridization,experimental interaction detection [Yeastract]; PMID 21931558, 18627600, 24170807
- SRP72: array technology/partial DNA sequence identification by hybridization,experimental interaction detection [Yeastract]; PMID 21931558, 18627600, 24170807
- SUB1: array technology/partial DNA sequence identification by hybridization,experimental interaction detection [Yeastract]; PMID 21931558, 18627600, 24170807
- AVT7: array technology/partial DNA sequence identification by hybridization,experimental interaction detection [Yeastract]; PMID 21931558, 18627600, 24170807
- ABF2: array technology/partial DNA sequence identification by hybridization,experimental interaction detection [Yeastract]; PMID 21931558, 18627600, 24170807
- KSP1: array technology/partial DNA sequence identification by hybridization,experimental interaction detection [Yeastract]; PMID 21931558, 18627600, 24170807
- SNU114: array technology/partial DNA sequence identification by hybridization,experimental interaction detection [Yeastract]; PMID 21931558, 18627600, 24170807
- PRX1: array technology/partial DNA sequence identification by hybridization,experimental interaction detection [Yeastract]; PMID 21931558, 18627600, 24170807
- ANB1 (translation elongation factor eIF-5A): array technology/partial DNA sequence identification by hybridization,experimental interaction detection [Yeastract]; PMID 21931558, 18627600, 24170807
- RPT1: array technology/partial DNA sequence identification by hybridization,chromatin immunoprecipitation array,western blot [Yeastract]; PMID 15343339, 20385592, 18627600, 20038635, 24170807
- RRP12: array technology/partial DNA sequence identification by hybridization,experimental interaction detection [Yeastract]; PMID 21931558, 18627600, 24170807
- PXA2: array technology/partial DNA sequence identification by hybridization,experimental interaction detection [Yeastract]; PMID 21931558, 18627600, 24170807
- RPL3: array technology/partial DNA sequence identification by hybridization,experimental interaction detection [Yeastract]; PMID 21931558, 15575969, 18627600, 24170807
- RPL5: array technology/partial DNA sequence identification by hybridization,experimental interaction detection [Yeastract]; PMID 21931558, 18627600, 24170807
- ACH1: array technology/partial DNA sequence identification by hybridization,experimental interaction detection [Yeastract]; PMID 21931558, 15575969, 18627600, 24170807
- HXK1: array technology/partial DNA sequence identification by hybridization,quantitative reverse transcription pcr [Yeastract]; PMID 18627600, 24170807, 25629410
- RPL15A: array technology/partial DNA sequence identification by hybridization,experimental interaction detection [Yeastract]; PMID 21931558, 18627600, 24170807
- MOT1: array technology/partial DNA sequence identification by hybridization,experimental interaction detection [Yeastract]; PMID 21931558, 15575969, 18627600, 24170807
- RPL13A: array technology/partial DNA sequence identification by hybridization,experimental interaction detection [Yeastract]; PMID 21931558, 18627600, 24170807
- ERG28 (Erg28p): array technology/partial DNA sequence identification by hybridization,chromatin immunoprecipitation array,experimental interaction detection [Yeastract]; PMID 21931558, 18627600, 24170807, 16709784
- RPS3: array technology/partial DNA sequence identification by hybridization,experimental interaction detection [Yeastract]; PMID 21931558, 18627600, 24170807
- EBP2: array technology/partial DNA sequence identification by hybridization,experimental interaction detection [Yeastract]; PMID 21931558, 18627600, 24170807
- RQC1 (Rqc1p): array technology/partial DNA sequence identification by hybridization,chromatin immunoprecipitation array,experimental interaction detection [Yeastract]; PMID 21931558, 15343339, 18627600, 24170807
- DBP10: array technology/partial DNA sequence identification by hybridization,experimental interaction detection [Yeastract]; PMID 21931558, 18627600, 24170807
- RPN9: array technology/partial DNA sequence identification by hybridization,chromatin immunoprecipitation array,dna adenine methyltransferase identification,experimental interaction detection [Yeastract]; PMID 15343339, 20385592, 18627600, 21954596, 24170807, 21931558
- MPM1: array technology/partial DNA sequence identification by hybridization,experimental interaction detection [Yeastract]; PMID 21931558, 18627600, 24170807
- TPS2 (trehalose-phosphatase TPS2): array technology/partial DNA sequence identification by hybridization,experimental interaction detection [Yeastract]; PMID 21931558, 18627600, 24170807
- BMS1: array technology/partial DNA sequence identification by hybridization,experimental interaction detection [Yeastract]; PMID 21931558, 18627600, 24170807
- UTH1: array technology/partial DNA sequence identification by hybridization,experimental interaction detection [Yeastract]; PMID 21931558, 18627600, 24170807
- PMA1: array technology/partial DNA sequence identification by hybridization,experimental interaction detection [Yeastract]; PMID 21931558, 18627600, 24170807
- BEM4: array technology/partial DNA sequence identification by hybridization,experimental interaction detection [Yeastract]; PMID 21931558, 18627600, 24170807
- KRE5: array technology/partial DNA sequence identification by hybridization,experimental interaction detection [Yeastract]; PMID 21931558, 18627600, 24170807
- HBT1 (Hbt1p): array technology/partial DNA sequence identification by hybridization,experimental interaction detection [Yeastract]; PMID 21931558, 18627600, 24170807
- COG3: array technology/partial DNA sequence identification by hybridization,experimental interaction detection [Yeastract]; PMID 21931558, 18627600, 24170807
- ARB1: array technology/partial DNA sequence identification by hybridization,experimental interaction detection [Yeastract]; PMID 21931558, 18627600, 24170807
- NUP1: array technology/partial DNA sequence identification by hybridization,experimental interaction detection [Yeastract]; PMID 21931558, 18627600, 24170807
- MDH1: array technology/partial DNA sequence identification by hybridization,experimental interaction detection [Yeastract]; PMID 21931558, 18627600, 24170807
- GND1: array technology/partial DNA sequence identification by hybridization,experimental interaction detection [Yeastract]; PMID 21931558, 18627600, 24170807
- ABP140: array technology/partial DNA sequence identification by hybridization,experimental interaction detection [Yeastract]; PMID 21931558, 18627600, 24170807
- CPA2: array technology/partial DNA sequence identification by hybridization,experimental interaction detection [Yeastract]; PMID 21931558, 18627600, 24170807
- SSZ1: array technology/partial DNA sequence identification by hybridization,experimental interaction detection [Yeastract]; PMID 21931558, 18627600, 24170807
- LEU1: array technology/partial DNA sequence identification by hybridization,experimental interaction detection [Yeastract]; PMID 20385592, 18627600, 24170807, 21931558, 15575969
- DAL81: array technology/partial DNA sequence identification by hybridization,experimental interaction detection [Yeastract]; PMID 21931558, 18627600, 24170807
- OST3: array technology/partial DNA sequence identification by hybridization,experimental interaction detection [Yeastract]; PMID 21931558, 18627600, 24170807
- CIT1: array technology/partial DNA sequence identification by hybridization,experimental interaction detection [Yeastract]; PMID 21931558, 15575969, 18627600, 24170807
- RPN6: array technology/partial DNA sequence identification by hybridization,chromatin immunoprecipitation array,experimental interaction detection [Yeastract]; PMID 15343339, 20385592, 18627600, 24170807, 21931558
- CNA1: array technology/partial DNA sequence identification by hybridization,experimental interaction detection [Yeastract]; PMID 21931558, 18627600, 24170807
- PFK1: array technology/partial DNA sequence identification by hybridization,experimental interaction detection [Yeastract]; PMID 21931558, 15575969, 18627600, 24170807
- GAS1 (1,3-beta-glucanosyltransferase GAS1): array technology/partial DNA sequence identification by hybridization,experimental interaction detection [Yeastract]; PMID 21931558, 18627600, 24170807
- SAP155: array technology/partial DNA sequence identification by hybridization,experimental interaction detection [Yeastract]; PMID 21931558, 20385592, 18627600, 24170807
- SLC1: array technology/partial DNA sequence identification by hybridization,experimental interaction detection [Yeastract]; PMID 21931558, 18627600, 24170807
- RCL1: array technology/partial DNA sequence identification by hybridization,experimental interaction detection [Yeastract]; PMID 21931558, 18627600, 24170807
- MET18: array technology/partial DNA sequence identification by hybridization,experimental interaction detection [Yeastract]; PMID 21931558, 18627600, 24170807
- PRP39: array technology/partial DNA sequence identification by hybridization,experimental interaction detection [Yeastract]; PMID 21931558, 15575969, 18627600, 24170807
- VPS33: array technology/partial DNA sequence identification by hybridization,experimental interaction detection [Yeastract]; PMID 21931558, 18627600, 24170807
- FRE8: array technology/partial DNA sequence identification by hybridization,experimental interaction detection [Yeastract]; PMID 21931558, 18627600, 24170807
- GAS5: array technology/partial DNA sequence identification by hybridization,experimental interaction detection [Yeastract]; PMID 21931558, 18627600, 24170807
- SUN4: experimental interaction detection [Yeastract]; PMID 21931558, 24170807

Transcription factor: RPN4 (stress-regulated transcription factor RPN4)
